Structure: inferior colliculus (part 2 of 3)
Species: Mus musculus
Database: Alliance of Genome Resources curated wild-type expression
Identifier: EMAPA:32870
Parent terms: part of corpora quadrigemina
Aspect: anatomical structure

Genes expressed here, continued:
- Slc7a4: (TS22, RNA in situ) PMID:14681479
- Map3k14: (TS22, RNA in situ) PMID:14681479
- Slc4a8: (TS22, RNA in situ) PMID:14681479
- Kif15: (TS22, RNA in situ) PMID:14681479
- Cox7a2l: (TS22, RNA in situ) PMID:14681479
- Lig1: (TS22, RNA in situ) PMID:14681479; (TS23, RNA in situ) PMID:21267068
- Sema6c: (TS26, RNA in situ) PMID:17029982
- Chkb: (TS22, RNA in situ) PMID:14681479
- Eci2: (TS22, RNA in situ) PMID:14681479
- Fgf15: (TS22, RNA in situ) PMID:37298722; (TS22, RNA in situ) PMID:17953485; 2 more
- E2f7: (TS23, RNA in situ) PMID:21267068
- Anpep: (TS22, RNA in situ) PMID:14681479
- Itga4: (TS22, RNA in situ) PMID:14681479
- Bmp4: (TS22, RNA in situ) PMID:14681479
- Ndufa6: (TS22, RNA in situ) PMID:14681479
- Zfp516: (TS22, RNA in situ) PMID:14681479
- Dmrtb1: (TS26, RNA in situ) PMID:41630050
- Camk2n1: (TS25, RNA in situ) PMID:20693275; (TS27, RNA in situ) PMID:20693275; 1 more
- Ndufs4: (TS22, RNA in situ) PMID:14681479
- Abcg4: (TS22, RNA in situ) PMID:14681479
- Mtmr6: (TS22, RNA in situ) PMID:14681479
- Ptprd: (TS22, RNA in situ) PMID:14681479; (TS28, immunohistochemistry) PMID:27026654; 1 more
- Meis2: (TS26, RNA in situ) PMID:37298722; (TS23, RNA in situ) PMID:37298722; 3 more
- Lsamp: (TS22, RNA in situ) PMID:14681479; (TS28, knock-in reporter) PMID:24633737
- Cdk1: (TS22, RNA in situ) PMID:14681479
- Polr1b: (TS22, RNA in situ) PMID:14681479
- Fgfr4: (TS22, RNA in situ) PMID:14681479
- Zeb2 (zinc finger E-box binding homeobox 2): (TS22, RNA in situ) PMID:14681479
- Irx2: (TS22, RNA in situ) PMID:14681479; (TS23, RNA in situ) PMID:37298722
- Idh3g: (TS22, RNA in situ) PMID:14681479
- Slc31a1 (solute carrier family 31, member 1): (TS22, RNA in situ) PMID:14681479
- Atp5mc3: (TS22, RNA in situ) PMID:14681479
- Espl1: (TS22, RNA in situ) PMID:14681479
- Calcb: (TS22, RNA in situ) PMID:14681479
- Mcm3ap: (TS23, RNA in situ) PMID:21267068
- Mybbp1a: (TS22, RNA in situ) PMID:14681479
- Aurkb: (TS22, RNA in situ) PMID:14681479
- Ip6k1: (TS22, RNA in situ) PMID:14681479
- Mecp2: (TS28, RNA in situ) PMID:15780747; (TS22, RNA in situ) PMID:14681479
- Sod2: (TS23, RNA in situ) PMID:21267068
- Melk: (TS22, RNA in situ) PMID:14681479
- Kif4: (TS22, RNA in situ) PMID:14681479
- Tesk2 (testis-specific kinase 2): (TS22, RNA in situ) PMID:14681479
- Idh3a: (TS22, RNA in situ) PMID:14681479
- Nnt: (TS22, RNA in situ) PMID:14681479
- Fdps (farnesyl diphosphate synthetase): (TS22, RNA in situ) PMID:14681479
- Camk1g (calcium/calmodulin-dependent protein kinase I gamma): (TS28, RNA in situ) PMID:17056143; (TS26, RNA in situ) PMID:17056143
- Ptdss1: (TS22, RNA in situ) PMID:14681479
- Ppp3ca: (TS23, RNA in situ) PMID:21267068
- Farsa: (TS22, RNA in situ) PMID:14681479
- Apobec3: (TS22, RNA in situ) PMID:14681479
- Pdgfra: (TS22, RNA in situ) PMID:14681479
- Brca1: (TS22, RNA in situ) PMID:14681479
- Kcnh6: (TS28, RNA in situ) PMID:14643686
- Il10rb: (TS22, RNA in situ) PMID:14681479
- Slc22a13: (TS22, RNA in situ) PMID:14681479
- Pcx: (TS22, RNA in situ) PMID:14681479
- Kif11: (TS22, RNA in situ) PMID:14681479
- Ca1: (TS22, RNA in situ) PMID:14681479
- Hadha: (TS22, RNA in situ) PMID:14681479
- Ddx3x: (TS22, RNA in situ) PMID:14681479
- Maz: (TS22, RNA in situ) PMID:14681479
- Rnf149: (TS22, RNA in situ) PMID:14681479
- Hk2: (TS22, RNA in situ) PMID:14681479
- Sox4: (TS22, RNA in situ) PMID:14681479
- Syt1: (TS22, RNA in situ) PMID:14681479
- Pcbp3: (TS22, RNA in situ) PMID:14681479
- Lhx2: (TS22, RNA in situ) PMID:37298722; (TS22, RNA in situ) PMID:17953485; 2 more
- Nkx2-4: (TS22, RNA in situ) PMID:14681479
- Pik3r1: (TS22, RNA in situ) PMID:14681479
- Cntn6: (TS28, RNA in situ) PMID:10717476; (TS27, RNA in situ) PMID:10717476
- Esr1: (TS22, RNA in situ) PMID:14681479
- Cdh2: (TS22, RNA in situ) PMID:14681479
- Dnmt3l: (TS22, RNA in situ) PMID:14681479
- Ifit2: (TS22, RNA in situ) PMID:14681479
- Pou3f4: (TS22, RNA in situ) PMID:17953485; (TS22, RNA in situ) PMID:14681479
- Fgf17: (TS22, RNA in situ) PMID:14681479
- Sh3bgr: (TS22, RNA in situ) PMID:14681479
- Ppat: (TS22, RNA in situ) PMID:14681479
- Uqcrh: (TS22, RNA in situ) PMID:14681479
- Pde4dip: (TS22, RNA in situ) PMID:14681479
- Fgfrl1: (TS24, RNA in situ) PMID:19544582
- Gas1: (TS22, RNA in situ) PMID:14681479
- Bcl11b: (TS26, RNA in situ) PMID:15465497; (TS22, RNA in situ) PMID:15465497
- Lpl: (TS22, RNA in situ) PMID:14681479
- Hsd3b8: (TS22, RNA in situ) PMID:14681479
- Frat2: (TS23, RNA in situ) PMID:21267068; (TS22, RNA in situ) PMID:14681479
- Dld: (TS22, RNA in situ) PMID:14681479
- Gmps: (TS22, RNA in situ) PMID:14681479
- Agpat5: (TS22, RNA in situ) PMID:14681479
- Adcy5: (TS28, RNA in situ) PMID:16615126; (TS22, RNA in situ) PMID:14681479
- Dkk1: (TS22, RNA in situ) PMID:14681479; (TS23, RNA in situ) PMID:21267068
- Slc25a3: (TS22, RNA in situ) PMID:14681479
- Hgd: (TS22, RNA in situ) PMID:14681479
- Gstm2: (TS22, RNA in situ) PMID:14681479
- Gpr139: (TS26, RNA in situ) PMID:16378626
- Insm1: (TS22, RNA in situ) PMID:14681479
- Dvl3: (TS23, RNA in situ) PMID:21267068
- Rpn2: (TS22, RNA in situ) PMID:14681479
- Trim9: (TS28, western) PMID:20085810; (TS22, RNA in situ) PMID:17953485; 1 more
- Cnpy1: (TS23, RNA in situ) PMID:21267068
- Gja1: (TS22, RNA in situ) PMID:14681479
- Smim11: (TS22, RNA in situ) PMID:14681479
- Drd2: (TS22, RNA in situ) PMID:14681479
- Crls1: (TS22, RNA in situ) PMID:14681479
- Txnrd1: (TS23, RNA in situ) PMID:21267068; (TS22, RNA in situ) PMID:14681479
- Pigq: (TS22, RNA in situ) PMID:14681479
- Ap2b1: (TS22, RNA in situ) PMID:14681479
- Fh1: (TS22, RNA in situ) PMID:14681479
- Fam114a2: (TS22, RNA in situ) PMID:14681479
- St6galnac4: (TS22, RNA in situ) PMID:14681479
- Plxna4: (TS24, RNA in situ) PMID:12591607
- Med1 (mediator complex subunit 1): (TS28, RNA in situ) PMID:12270043; (TS26, RNA in situ) PMID:12270043; 2 more
- Zfp503: (TS22, RNA in situ) PMID:14681479
- Ncam2: (TS22, RNA in situ) PMID:14681479
- Mgat4b: (TS22, RNA in situ) PMID:14681479
- Adcy6: (TS28, RNA in situ) PMID:16615126; (TS22, RNA in situ) PMID:14681479
- Neo1: (TS22, RNA in situ) PMID:14681479
- Aff1: (TS22, RNA in situ) PMID:14681479
- Dab1 (disabled 1): (TS22, RNA in situ) PMID:14681479
- Gldc: (TS22, RNA in situ) PMID:14681479
- Hk1: (TS22, RNA in situ) PMID:17626619; (TS22, RNA in situ) PMID:14681479
- Tk1: (TS22, RNA in situ) PMID:14681479
- Cdca2 (cell division cycle associated 2): (TS23, RNA in situ) PMID:21267068
- Zbtb20 (zinc finger and BTB domain containing 20): (TS22, RNA in situ) PMID:14681479; (TS22, RNA in situ) PMID:17953485
- Tkt: (TS22, RNA in situ) PMID:14681479
- Cck: (TS22, RNA in situ) PMID:14681479; (TS22, RNA in situ) PMID:17953485; 1 more
- Abcd2: (TS22, RNA in situ) PMID:14681479
- Setd5: (TS22, RNA in situ) PMID:14681479
- Cox6c: (TS22, RNA in situ) PMID:14681479
- Tmem176b: (TS22, RNA in situ) PMID:14681479
- Foxd2 (forkhead box D2): (TS22, RNA in situ) PMID:14681479
- Jmjd7: (TS22, RNA in situ) PMID:14681479
- Ntng1: (TS27, RNA in situ) PMID:11804778
- St8sia4: (TS27, northern) PMID:9231707
- Pisd: (TS22, RNA in situ) PMID:14681479
- Idh3b (isocitrate dehydrogenase 3 (NAD+) beta): (TS22, RNA in situ) PMID:14681479
- Adcy1 (adenylate cyclase 1): (TS22, RNA in situ) PMID:14681479; (TS28, RNA in situ) PMID:15844169; 1 more
- 2900092D14Rik: (TS23, RNA in situ) PMID:21267068
- Csnk1a1: (TS23, RNA in situ) PMID:21267068
- Slc16a1: (TS22, RNA in situ) PMID:14681479
- Cdh6: (TS22, RNA in situ) PMID:14681479
- Neto2: (TS28, RNA in situ) PMID:15464227
- Akap8: (TS22, RNA in situ) PMID:14681479
- Ebf1: (TS22, RNA in situ) PMID:14681479
- Polr2f: (TS22, RNA in situ) PMID:14681479
- Klf13: (TS22, RNA in situ) PMID:14681479
- Cdkn1c: (TS22, RNA in situ) PMID:14681479
- Me2: (TS22, RNA in situ) PMID:14681479
- Mupc: (TS22, RNA in situ) PMID:14681479
- Ttc3: (TS22, RNA in situ) PMID:14681479
- Ap2m1: (TS22, RNA in situ) PMID:14681479
- Gys1: (TS22, RNA in situ) PMID:14681479
- Aspa: (TS22, RNA in situ) PMID:14681479
- Nuf2: (TS22, RNA in situ) PMID:14681479
- Spire2: (TS28, RNA in situ) PMID:20723621
- Pcdh9: (TS22, RNA in situ) PMID:14681479
- Extl3: (TS22, RNA in situ) PMID:14681479
- Ryr3: (TS28, RNA in situ) PMID:10788707
- Prim1: (TS22, RNA in situ) PMID:14681479
- Plxnb1: (TS22, RNA in situ) PMID:14681479
- Fzd8: (TS23, RNA in situ) PMID:21267068; (TS22, RNA in situ) PMID:17953485; 1 more
- Top2a: (TS22, RNA in situ) PMID:14681479
- Prune2: (TS22, RNA in situ) PMID:14681479
- Ppp2ca: (TS22, RNA in situ) PMID:14681479
- Hnrnpdl: (TS22, RNA in situ) PMID:14681479
- Lamc1: (TS22, RNA in situ) PMID:14681479
- Gsto2: (TS22, RNA in situ) PMID:14681479
- Sorcs1: (TS22, RNA in situ) PMID:24715575; (TS22, RNA in situ) PMID:11201086; 1 more
- Adarb2: (TS22, RNA in situ) PMID:14681479
- Mvk: (TS22, RNA in situ) PMID:14681479
- Ywhah: (TS22, RNA in situ) PMID:14681479
- Gata3: (TS22, RNA in situ) PMID:14681479
- D16Ertd472e: (TS22, RNA in situ) PMID:14681479
- Dscam (DS cell adhesion molecule): (TS27, RNA in situ) PMID:9426258
- Map4k3: (TS22, RNA in situ) PMID:14681479
- Art1: (TS22, RNA in situ) PMID:14681479
- Wnk1: (TS22, RNA in situ) PMID:14681479
- Yars1: (TS22, RNA in situ) PMID:14681479
- Nkain4: (TS22, RNA in situ) PMID:14681479
- Xpo1: (TS22, RNA in situ) PMID:14681479
- Lynx1: (TS22, RNA in situ) PMID:14681479
- Bcat2 (branched chain aminotransferase 2, mitochondrial): (TS22, RNA in situ) PMID:14681479
- Chrnb4: (TS22, RNA in situ) PMID:17953485; (TS22, RNA in situ) PMID:14681479
- Aldh1a3: (TS22, RNA in situ) PMID:14681479
- Efna2: (TS22, RNA in situ) PMID:14681479
- Map2k6 (mitogen-activated protein kinase kinase 6): (TS22, RNA in situ) PMID:14681479
- Pitx1: (TS22, RNA in situ) PMID:14681479
- Atp7b: (TS22, RNA in situ) PMID:14681479
- Pold3: (TS22, RNA in situ) PMID:14681479
- Bace2: (TS22, RNA in situ) PMID:14681479
- Pitx2: (TS22, RNA in situ) PMID:14681479; (TS23, RNA in situ) PMID:21267068
- Pfas: (TS22, RNA in situ) PMID:14681479
- Mcm5: (TS22, RNA in situ) PMID:14681479
- Pofut2: (TS22, RNA in situ) PMID:14681479
- Dpf1: (TS22, RNA in situ) PMID:14681479
- Polr2j: (TS22, RNA in situ) PMID:14681479
- Hand1 (heart and neural crest derivatives expressed 1): (TS22, RNA in situ) PMID:14681479
- Bckdhb: (TS22, RNA in situ) PMID:14681479
- Acadsb: (TS22, RNA in situ) PMID:14681479
- Nme2: (TS22, RNA in situ) PMID:14681479
- Uqcrq: (TS22, RNA in situ) PMID:14681479; (TS28, RNA in situ) PMID:16901643
- Kcnj15: (TS22, RNA in situ) PMID:14681479
- Gan: (TS22, RNA in situ) PMID:14681479
- Wif1: (TS22, RNA in situ) PMID:14681479; (TS23, RNA in situ) PMID:21267068
- Copg1: (TS22, RNA in situ) PMID:14681479
- Scd1: (TS22, RNA in situ) PMID:14681479
- Cdh5: (TS22, RNA in situ) PMID:14681479
- Btg3: (TS22, RNA in situ) PMID:14681479
- Cpxm1: (TS22, RNA in situ) PMID:14681479
- Foxi1: (TS22, RNA in situ) PMID:14681479
- Abca1: (TS22, RNA in situ) PMID:14681479
- Slc39a3: (TS22, RNA in situ) PMID:14681479
- Gsta4: (TS22, RNA in situ) PMID:14681479
- Pde3b (phosphodiesterase 3B, cGMP-inhibited): (TS22, RNA in situ) PMID:14681479
- Smc2 (structural maintenance of chromosomes 2): (TS22, RNA in situ) PMID:14681479
- Syt2: (TS22, RNA in situ) PMID:14681479
- Slc39a12: (TS22, RNA in situ) PMID:14681479
- Pld3: (TS22, RNA in situ) PMID:14681479
- Prmt2: (TS22, RNA in situ) PMID:14681479
- Gsta13: (TS22, RNA in situ) PMID:14681479
- Rrm2: (TS22, RNA in situ) PMID:14681479
- Acot7: (TS22, RNA in situ) PMID:14681479
- Spr: (TS22, RNA in situ) PMID:14681479
- Zfpm1: (TS22, RNA in situ) PMID:14681479
- Gpr151: (TS26, RNA in situ) PMID:15111018
- Arhgef25: (TS23, RNA in situ) PMID:21267068
- Dpyd: (TS22, RNA in situ) PMID:14681479; (TS23, RNA in situ) PMID:21267068
- Med14: (TS22, RNA in situ) PMID:14681479
- Atm: (TS22, RNA in situ) PMID:14681479
- Auts2: (TS22, RNA in situ) PMID:14681479; (TS28, RNA in situ) PMID:19948250; 1 more
- Pck2: (TS22, RNA in situ) PMID:14681479
- Wnt8b: (TS23, RNA in situ) PMID:21267068; (TS22, RNA in situ) PMID:14681479
- Hmga1b (high mobility group AT-hook 1B): (TS23, RNA in situ) PMID:21267068
- Eomes: (TS22, RNA in situ) PMID:14681479; (TS22, RNA in situ) PMID:17953485
- Arf2: (TS28, western) PMID:38227057
- Mxd1: (TS22, RNA in situ) PMID:14681479
- Dtymk: (TS22, RNA in situ) PMID:14681479
- Fiz1: (TS23, RNA in situ) PMID:21267068
- Brca2: (TS22, RNA in situ) PMID:14681479
- Tsc22d1: (TS22, RNA in situ) PMID:14681479
- Csnk2b: (TS23, RNA in situ) PMID:21267068
- Hsd17b10: (TS22, RNA in situ) PMID:14681479
- Slc17a5: (TS28, immunohistochemistry) PMID:16023578
- Septin5: (TS22, RNA in situ) PMID:14681479
- Odc1: (TS22, RNA in situ) PMID:14681479
- Syne1: (TS22, RNA in situ) PMID:14681479
- Ddah2: (TS22, RNA in situ) PMID:14681479
- Ivd: (TS22, RNA in situ) PMID:14681479
- Sox2: (TS22, RNA in situ) PMID:14681479
- Papola: (TS22, RNA in situ) PMID:14681479
- Rpp14: (TS22, RNA in situ) PMID:14681479
- Polr2a: (TS22, RNA in situ) PMID:14681479
- Srgap3: (TS22, RNA in situ) PMID:19137586; (TS22, RNA in situ) PMID:14681479; 2 more
- Txnip: (TS22, RNA in situ) PMID:14681479
- Tspan5: (TS24, RNA in situ) PMID:11472858; (TS27, RNA in situ) PMID:11472858; 1 more
- Lrrc3: (TS22, RNA in situ) PMID:14681479
- Scly: (TS22, RNA in situ) PMID:14681479
- Chst2: (TS23, RNA in situ) PMID:21267068; (TS22, RNA in situ) PMID:14681479
- Macroh2a1: (TS22, RNA in situ) PMID:14681479
- Bcat1: (TS22, RNA in situ) PMID:14681479
- Lalba (lactalbumin, alpha): (TS22, RNA in situ) PMID:14681479
- Kcnip2: (TS28, RNA in situ) PMID:16112838; (TS28, RT-PCR) PMID:16112838
- Tpi1: (TS22, RNA in situ) PMID:14681479
- Otud6b: (TS28, knock-in reporter) PMID:28343629
- Gmppb: (TS22, RNA in situ) PMID:14681479
- Mau2: (TS22, RNA in situ) PMID:14681479
- Neurod6: (TS22, RNA in situ) PMID:17953485; (TS22, RNA in situ) PMID:14681479
- Atic (5-aminoimidazole-4-carboxamide ribonucleotide formyltransferase/IMP cyclohydrolase): (TS22, RNA in situ) PMID:14681479
- Pole3 (polymerase (DNA directed), epsilon 3 (p17 subunit)): (TS22, RNA in situ) PMID:14681479
- Ticrr: (TS23, RNA in situ) PMID:21267068
- Stk26: (TS22, RNA in situ) PMID:14681479
- Cenph: (TS23, RNA in situ) PMID:21267068
- Atp5pf: (TS22, RNA in situ) PMID:14681479
- Entpd3: (TS22, RNA in situ) PMID:14681479
- Mthfr: (TS22, RNA in situ) PMID:14681479
- Thrsp: (TS22, RNA in situ) PMID:14681479
- Cchcr1: (TS23, RNA in situ) PMID:21267068
- Pfkl (phosphofructokinase, liver, B-type): (TS22, RNA in situ) PMID:14681479
- Ces2g: (TS22, RNA in situ) PMID:14681479
- Gsta1: (TS22, RNA in situ) PMID:14681479
- Col4a1: (TS22, RNA in situ) PMID:14681479
- Sod1: (TS22, RNA in situ) PMID:14681479
- Polr3k: (TS22, RNA in situ) PMID:14681479
- Ets1: (TS22, RNA in situ) PMID:14681479
- Bsg: (TS28, RNA in situ) PMID:9572580
- Spag5: (TS22, RNA in situ) PMID:14681479
- Camta2: (TS23, RNA in situ) PMID:21267068
- Qdpr: (TS22, RNA in situ) PMID:14681479
- Apc: (TS23, RNA in situ) PMID:21267068
- Rfx7: (TS22, RNA in situ) PMID:14681479
- Syt13: (TS22, RNA in situ) PMID:14681479
- Map2k4: (TS22, RNA in situ) PMID:14681479
- Hbp1: (TS23, RNA in situ) PMID:21267068
- Fgf13: (TS22, RNA in situ) PMID:16123981; (TS22, RNA in situ) PMID:14681479
- Peg12: (TS23, RNA in situ) PMID:21267068
- Smpd3: (TS22, RNA in situ) PMID:14681479
- Lhx3: (TS22, RNA in situ) PMID:14681479
- Uchl1: (TS22, RNA in situ) PMID:14681479
- Hagh: (TS22, RNA in situ) PMID:14681479
- Slc22a17: (TS22, RNA in situ) PMID:14681479
- Cpt1a: (TS22, RNA in situ) PMID:14681479
- Vldlr: (TS22, RNA in situ) PMID:14681479
- Chrd: (TS22, RNA in situ) PMID:14681479; (TS28, RNA in situ) PMID:10767089
- Pank3: (TS22, RNA in situ) PMID:14681479
- Lrig1: (TS22, RNA in situ) PMID:14681479
- Abcf2: (TS22, RNA in situ) PMID:14681479
- Pdxk: (TS23, RNA in situ) PMID:21267068; (TS22, RNA in situ) PMID:14681479
- Dnmt3b: (TS22, RNA in situ) PMID:14681479
- Pde7a: (TS22, RNA in situ) PMID:14681479
- Mafb: (TS22, RNA in situ) PMID:14681479
- Pdhb: (TS22, RNA in situ) PMID:14681479
- Tle2: (TS22, RNA in situ) PMID:14681479
- Bak1: (TS28, RNase protection) PMID:11278671
- Idi1: (TS22, RNA in situ) PMID:14681479
- Cyp26b1: (TS22, RNA in situ) PMID:14681479
- P3h4: (TS22, RNA in situ) PMID:14681479
- Arx: (TS28, western) PMID:14992814
- Syt3: (TS22, RNA in situ) PMID:14681479
- Polr2h: (TS22, RNA in situ) PMID:14681479
- Sdha: (TS22, RNA in situ) PMID:14681479
- Duxbl1: (TS23, RNA in situ) PMID:21267068
- Tgfbr1: (TS22, RNA in situ) PMID:14681479
- Camk1: (TS28, RNA in situ) PMID:17056143; (TS26, RNA in situ) PMID:17056143; 1 more
- Gcat: (TS22, RNA in situ) PMID:14681479
- Nrtn: (TS22, RNA in situ) PMID:14681479
- Gins1: (TS22, RNA in situ) PMID:14681479
- Bmi1 (Bmi1 proto-oncogene, polycomb ring finger): (TS22, RNA in situ) PMID:14681479
- Ldhc: (TS22, RNA in situ) PMID:14681479
- Wnt3 (WNT family member 3): (TS22, RNA in situ) PMID:17953485; (TS22, RNA in situ) PMID:14681479; 1 more
- Plxnb2: (TS22, RNA in situ) PMID:14681479
- Ldb1 (LIM domain binding 1): (TS23, RNA in situ) PMID:21267068
- Cyp39a1 (cytochrome P450, family 39, subfamily a, polypeptide 1): (TS22, RNA in situ) PMID:14681479
- Acaa1a (acetyl-Coenzyme A acyltransferase 1A): (TS22, RNA in situ) PMID:14681479
- Aco1: (TS22, RNA in situ) PMID:14681479
- Elmo2: (TS28, RNA in situ) PMID:31521773; (TS25, RNA in situ) PMID:31521773
- Zfhx3 (zinc finger homeobox 3): (TS26, RNA in situ) PMID:37298722
- Rora: (TS28, RNA in situ) PMID:9220474; (TS28, RNA in situ) PMID:14966198; 1 more
- Polr3e: (TS22, RNA in situ) PMID:14681479
- Ak4: (TS22, RNA in situ) PMID:14681479
- Scaf4: (TS22, RNA in situ) PMID:14681479
- Polr1a: (TS22, RNA in situ) PMID:14681479
- Ippk: (TS22, RNA in situ) PMID:14681479
- Ubr4: (TS22, RNA in situ) PMID:14681479
- Nova2: (TS27, RNA in situ) PMID:9789075; (TS27, immunohistochemistry) PMID:9789075
- Btf3: (TS22, RNA in situ) PMID:14681479; (TS23, RNA in situ) PMID:21267068
- Tbk1: (TS22, RNA in situ) PMID:14681479
- Slc14a2: (TS22, RNA in situ) PMID:14681479
- Mettl6: (TS22, RNA in situ) PMID:14681479
- Pcyt1a: (TS22, RNA in situ) PMID:14681479
- Dusp9: (TS22, RNA in situ) PMID:14681479
- Gsta2: (TS22, RNA in situ) PMID:14681479
- Hspb8: (TS22, RNA in situ) PMID:14681479
- Ndufa13: (TS22, RNA in situ) PMID:14681479
- Lap3: (TS22, RNA in situ) PMID:14681479
- Akr1b1: (TS22, RNA in situ) PMID:14681479
- Ube3b: (TS22, RNA in situ) PMID:14681479
- Bhlhe23: (TS22, RNA in situ) PMID:14681479
- Patz1: (TS22, RNA in situ) PMID:14681479
- Nme1: (TS22, RNA in situ) PMID:14681479
- Lta4h: (TS22, RNA in situ) PMID:14681479
- Mtr: (TS22, RNA in situ) PMID:14681479
- Ntf3: (TS22, RNA in situ) PMID:14681479
- Rars2: (TS22, RNA in situ) PMID:14681479
- Wnt9a: (TS23, RNA in situ) PMID:21267068; (TS22, RNA in situ) PMID:14681479
- Rtn2: (TS22, RNA in situ) PMID:14681479
- Pdk3: (TS22, RNA in situ) PMID:14681479
- Ndufs5: (TS22, RNA in situ) PMID:14681479
- Cant1: (TS22, RNA in situ) PMID:14681479
- Tenm2: (TS22, RNA in situ) PMID:14681479; (TS22, RNA in situ) PMID:17953485
- Aars1: (TS22, RNA in situ) PMID:14681479
- Kcnip1: (TS28, RNA in situ) PMID:16112838; (TS28, RT-PCR) PMID:16112838
- Adcy4: (TS22, RNA in situ) PMID:14681479
- Tab2: (TS22, RNA in situ) PMID:14681479
- Mtcl3: (TS22, RNA in situ) PMID:14681479
- Gmpr2: (TS22, RNA in situ) PMID:14681479
- Dpysl2 (dihydropyrimidinase-like 2): (TS22, RNA in situ) PMID:14681479
- Arid1a: (TS22, RNA in situ) PMID:14681479
- Shox2: (TS27, RNA in situ) PMID:25528224
- Ptprm: (TS22, RNA in situ) PMID:9510027
- Shh: (TS22, RNA in situ) PMID:14681479; (TS25, RT-PCR) PMID:11748155
- Rorb: (TS22, RNA in situ) PMID:14681479; (TS22, RNA in situ) PMID:17953485
- Uqcr10: (TS22, RNA in situ) PMID:14681479
- Haus6: (TS22, RNA in situ) PMID:14681479
- Pla2g4e: (TS22, RNA in situ) PMID:14681479
- Plcl2: (TS22, RNA in situ) PMID:14681479
- Chrm3: (TS22, RNA in situ) PMID:14681479
- Tmem64: (TS23, RNA in situ) PMID:21267068
- Mthfd2: (TS22, RNA in situ) PMID:14681479
- Hnf4a: (TS22, RNA in situ) PMID:14681479
- Pcp4l1: (TS28, RNA in situ) PMID:15053978
- Ehmt2: (TS22, RNA in situ) PMID:14681479
- Pou3f3 (POU domain, class 3, transcription factor 3): (TS22, RNA in situ) PMID:14681479
- Cdk4: (TS22, RNA in situ) PMID:14681479
- Dars2: (TS22, RNA in situ) PMID:14681479
- Trhr: (TS22, RNA in situ) PMID:14681479
- Nfkb1: (TS22, RNA in situ) PMID:14681479
- Ahi1: (TS28, immunohistochemistry) PMID:18785627; (TS27, immunohistochemistry) PMID:18785627
- Ncf1: (TS22, RNA in situ) PMID:14681479
- En2: (TS27, RNA in situ) PMID:11312297; (TS23, RNA in situ) PMID:2907320
- Mycn: (TS22, RNA in situ) PMID:21448975
- Phactr4: (TS24, RNA in situ) PMID:22766235
- Trp53bp2: (TS22, RNA in situ) PMID:14681479
- Zfand5: (TS22, RNA in situ) PMID:14681479
- Jarid2: (TS22, RNA in situ) PMID:14681479
- Fbxl17 (F-box and leucine-rich repeat protein 17): (TS23, RNA in situ) PMID:21267068
- Adcy2: (TS22, RNA in situ) PMID:14681479; (TS28, RNA in situ) PMID:16615126
- Lrrtm3: (TS28, RNA in situ) PMID:12676565
- Rhoa: (TS23, RNA in situ) PMID:21267068
- Aldh7a1: (TS22, RNA in situ) PMID:14681479
- Sox5: (TS22, RNA in situ) PMID:14681479
- mt-Atp6: (TS22, RNA in situ) PMID:14681479
- Sv2a: (TS27, immunohistochemistry) PMID:23937191; (TS22, RNA in situ) PMID:14681479; 2 more
- Smad5: (TS22, RNA in situ) PMID:14681479
- Gabpa: (TS22, RNA in situ) PMID:14681479
- Csgalnact1 (chondroitin sulfate N-acetylgalactosaminyltransferase 1): (TS22, RNA in situ) PMID:14681479
- Fasn: (TS22, RNA in situ) PMID:14681479
- Chrna4: (TS22, RNA in situ) PMID:17953485; (TS22, RNA in situ) PMID:14681479
- Gins4: (TS23, RNA in situ) PMID:21267068
- Tgtp1: (TS22, RNA in situ) PMID:14681479
- Hs3st2: (TS22, RNA in situ) PMID:14681479
- Plxna1: (TS24, RNA in situ) PMID:11241833
- Crb1: (TS22, RNA in situ) PMID:14681479
- Smc3: (TS22, RNA in situ) PMID:14681479
- Pip5k1b: (TS28, RNA in situ) PMID:15018809
- Macrod2: (TS26, RNA in situ) PMID:17586838
- Zbtb16: (TS22, RNA in situ) PMID:14681479
- Mapk3: (TS22, RNA in situ) PMID:14681479
- Pklr (pyruvate kinase liver and red blood cell): (TS22, RNA in situ) PMID:14681479
- Dctd: (TS22, RNA in situ) PMID:14681479
- Birc5: (TS22, RNA in situ) PMID:14681479
- Atp6v1b2: (TS22, RNA in situ) PMID:14681479
- Ascl2: (TS22, RNA in situ) PMID:14681479
- Dnajc16: (TS22, RNA in situ) PMID:14681479
- Sdhb: (TS22, RNA in situ) PMID:14681479
- Nkd1: (TS23, RNA in situ) PMID:21267068
- Atxn7: (TS28, immunohistochemistry) PMID:12039035
- B4galt3: (TS22, RNA in situ) PMID:14681479
- Mapk8ip2: (TS22, RNA in situ) PMID:14681479
- Ascl1: (TS28, RNA in situ) PMID:8217843; (TS22, RNA in situ) PMID:37298722; 1 more
- Ube4b: (TS22, RNA in situ) PMID:14681479
- Noc4l: (TS23, RNA in situ) PMID:21267068
- Cyp4f14: (TS22, RNA in situ) PMID:14681479
- Gapdh: (TS22, RNA in situ) PMID:14681479
- Cox8a: (TS22, RNA in situ) PMID:14681479
- Smpd4: (TS22, RNA in situ) PMID:14681479
- Cpe (carboxypeptidase E): (TS22, RNA in situ) PMID:14681479
- Sephs2: (TS22, RNA in situ) PMID:14681479
- Apba2: (TS22, RNA in situ) PMID:14681479
- Isl1: (TS22, RNA in situ) PMID:14681479
- Gstm4: (TS22, RNA in situ) PMID:14681479
- Prkab1: (TS28, immunohistochemistry) PMID:10098881
- Ak2: (TS22, RNA in situ) PMID:14681479
- Echs1: (TS22, RNA in situ) PMID:14681479
- Agk: (TS22, RNA in situ) PMID:14681479
- Cox5a: (TS22, RNA in situ) PMID:14681479
- Sox1: (TS22, RNA in situ) PMID:14681479
- Pds5a (PDS5 cohesin associated factor A): (TS22, RNA in situ) PMID:14681479
- Nt5m: (TS22, RNA in situ) PMID:14681479
- Dlx2: (TS22, RNA in situ) PMID:14681479
- Ano1: (TS22, RNA in situ) PMID:14681479
- Ndufb9: (TS22, RNA in situ) PMID:14681479
- Svop: (TS22, RNA in situ) PMID:14681479
- Tle5: (TS23, RNA in situ) PMID:21267068; (TS22, RNA in situ) PMID:14681479
- Got2: (TS22, RNA in situ) PMID:14681479
- Serpine2: (TS28, RNA in situ) PMID:8306878; (TS27, immunohistochemistry) PMID:8306878; 1 more
- Lef1: (TS22, RNA in situ) PMID:14681479; (TS23, RNA in situ) PMID:21267068
- Slc16a14: (TS22, RNA in situ) PMID:14681479
- Atf6b: (TS22, RNA in situ) PMID:14681479
- Gdi2: (TS22, RNA in situ) PMID:14681479
- Adh5: (TS22, RNA in situ) PMID:14681479
- Lrp5 (low density lipoprotein receptor-related protein 5): (TS23, RNA in situ) PMID:21267068; (TS22, RNA in situ) PMID:14681479; 1 more
- Dvl1: (TS23, RNA in situ) PMID:21267068
- Pdha2: (TS22, RNA in situ) PMID:14681479
- Atp5f1a: (TS22, RNA in situ) PMID:14681479
- Prdx2: (TS22, RNA in situ) PMID:14681479
- Atp5f1b: (TS22, RNA in situ) PMID:14681479
- Ywhae: (TS22, RNA in situ) PMID:14681479
- Tle4: (TS23, RNA in situ) PMID:21267068
- Atf5 (activating transcription factor 5): (TS22, RNA in situ) PMID:14681479
- Pip5kl1: (TS22, RNA in situ) PMID:14681479
- Atp5pd: (TS22, RNA in situ) PMID:14681479
- Inmt: (TS22, RNA in situ) PMID:14681479
- Spast: (TS22, RNA in situ) PMID:14681479
- Ca14: (TS22, RNA in situ) PMID:14681479
- Ass1: (TS22, RNA in situ) PMID:14681479
- Olfm1: (TS24, RNA in situ) PMID:15927402
- Syne2: (TS22, RNA in situ) PMID:14681479
- Sfrp2: (TS22, RNA in situ) PMID:14681479; (TS23, RNA in situ) PMID:21267068
- Barhl1: (TS22, knock-in reporter) PMID:16752387; (TS26, RNA in situ) PMID:18212062; 5 more
- Lingo1: (TS27, immunohistochemistry) PMID:18186492; (TS24, immunohistochemistry) PMID:18186492; 1 more
- Atp6v1e1: (TS22, RNA in situ) PMID:14681479
- Atp6v0a1: (TS22, RNA in situ) PMID:14681479
- Reln: (TS22, RNA in situ) PMID:14681479; (TS25, RNA in situ) PMID:31521773; 2 more
- Dck: (TS22, RNA in situ) PMID:14681479
- Atp8a1 (ATPase phospholipid transporting 8A1): (TS22, RNA in situ) PMID:14681479
- Gmds: (TS22, RNA in situ) PMID:14681479
- Elmo1: (TS28, RNA in situ) PMID:31521773; (TS25, RNA in situ) PMID:31521773
- Plcd3: (TS22, RNA in situ) PMID:14681479
- Ugp2: (TS22, RNA in situ) PMID:14681479
- Srebf1: (TS22, RNA in situ) PMID:14681479
- Tnk2: (TS26, RNA in situ) PMID:16750431; (TS28, RNA in situ) PMID:16750431; 3 more
- Epha7: (TS27, immunohistochemistry) PMID:10640695
- Plp1: (TS22, RNA in situ) PMID:14681479
- Dkk4: (TS22, RNA in situ) PMID:14681479; (TS23, RNA in situ) PMID:21267068
- Ctnna1: (TS22, RNA in situ) PMID:14681479
- Syt5: (TS22, RNA in situ) PMID:14681479
- Pcca: (TS22, RNA in situ) PMID:14681479
- Chd2: (TS22, RNA in situ) PMID:14681479
- Cd38: (TS22, RNA in situ) PMID:14681479
- Stmn4: (TS22, RNA in situ) PMID:14681479
- E2f3: (TS22, RNA in situ) PMID:14681479
